nuclear type mitochondrial complex I deficiency 35
Rattus norvegicus, Alliance of Genome Resources disease annotations

A nuclear type mitochondrial complex I deficiency that has material basis in homozygous or compound heterozygous mutation in the NDUFB10 gene on chromosome 16p13.3.

Identifier: DOID:0112139
Synonyms: MC1DN35; MITOCHONDRIAL COMPLEX 1 DEFICIENCY, NUCLEAR TYPE 35; NDUFB10-related condition
Parent terms: is a autosomal recessive disease; is a nuclear type mitochondrial complex I deficiency
Evidence codes: IEA electronic annotation

Associated genes (1):
- Ndufb10 (NADH:ubiquinone oxidoreductase subunit B10): implicated via orthology, IEA based on NDUFB10 (Hsa)
